Organism: Homo sapiens
Source: miEAA, miRTarBase mature

microRNAs (56):
hsa-miR-4722-3p, hsa-miR-6790-3p, hsa-miR-518f-3p, hsa-miR-2355-5p, hsa-miR-3180-5p, hsa-miR-6843-3p, hsa-miR-1306-5p, hsa-miR-6821-3p, hsa-miR-6510-5p, hsa-miR-6783-3p, hsa-miR-622, hsa-miR-4279, hsa-miR-214-3p, hsa-miR-498-5p, hsa-miR-370-3p, hsa-miR-518b, hsa-miR-6089, hsa-miR-1909-3p, hsa-miR-510-5p, hsa-miR-518d-3p, hsa-miR-378a-5p, hsa-miR-1193, hsa-miR-6727-3p, hsa-miR-6856-5p, hsa-miR-3619-5p,
hsa-miR-6722-3p, hsa-miR-4264, hsa-miR-6893-3p, hsa-miR-1236-3p, hsa-miR-23a-5p, hsa-miR-4740-3p, hsa-miR-4786-5p, hsa-miR-1224-3p, hsa-miR-6849-3p, hsa-miR-6848-3p, hsa-miR-1234-3p, hsa-miR-518c-3p, hsa-miR-640, hsa-miR-6820-5p, hsa-miR-4293, hsa-miR-6742-3p, hsa-miR-6852-5p, hsa-miR-6747-3p, hsa-miR-6758-5p, hsa-miR-939-3p, hsa-miR-1343-3p, hsa-miR-7107-5p, hsa-miR-518a-3p, hsa-miR-761, hsa-miR-6771-3p,
hsa-miR-1976, hsa-miR-218-5p, hsa-miR-23b-5p, hsa-miR-660-3p, hsa-miR-2392, hsa-miR-4793-5p

microRNA set: C9orf3
